Transcription factor: E4f1 (E4F transcription factor 1)
Species: Mus musculus
Database: TFLink, small- and large-scale evidence

Targets (127):
Fkbp15, Ddi2, Senp8, Psmb6, Zfp988, Eif3d, E4f1, Wdr7, Slc25a19, Kifbp, Czib, Emc8, Usp48, Mks1, Fktn, Zeb1, Lsm4, 2510039O18Rik, Elp3, Dnai7, Timm23, Ipo8, Ubr1, Faap100, Tgds,
Map4, Bbs5, Marf1, Cln8, Dnajc9, Mcts2, A130057D12Rik, Ccna2, Dram2, Ctnnbl1, Cnot11, Lins1, Cox4i1, Naa30, Prpf31, Hax1, Ncoa5, Zmat2, Dld, Itfg1, Ppp5c, Pithd1, Smu1, Tbc1d23, Znhit6,
Utp25, Tomm7, Dcaf8, Tti2, Fam229b, Tsen2, Etfrf1, Rad52, Bag5, Gm27021, Pkn2, Ndufs5, Tfpt, Rps16, Plcxd3, Phkb, Asb7, Gne, Tmtc3, Zzef1, Cyb5d2, Ggcx, Taf5, Dmac1, Gnl3,
Zc3h15, Cacul1, Tube1, Myo9a, Cept1, Crls1, Pdss2, Ciao3, Mrpl15, Ccdc174, Lrrcc1, Clec16a, Dnase1l1, Golga7, Dph5, 2810408A11Rik, Prkar1b, Dnajc19, Fcf1, Parg, Nsun5, Pbrm1, Coa8, Eed, Ids,
Neurl4, Cep290, Chek1, Faf1, Leo1, Pigk, Cycs, Cwf19l2, Csnk1g2, Cherp, Arel1, Slc35b4, Ralgapa1, Klhdc9, Pdpr, Mrfap1, Dpy30, Nudt9, Eef1g, Srfbp1, Cdk8, Slc31a1, Rnf111, Rbm33, Eif4b,
Dnaaf5, Taz
